MP:0002023 increased B cell derived lymphoma incidence
Mus musculus, Enrichr library MGI Mammalian Phenotype 2017

Set type: genes associated with a phenotype

Genes (47):
- Aire (autoimmune regulator)
- Bad (BCL2-associated agonist of cell death)
- Bcl2 (B cell leukemia/lymphoma 2)
- Becn1 (beclin 1, autophagy related)
- Bub1b (BUB1B, mitotic checkpoint serine/threonine kinase)
- Cdkn1a (cyclin dependent kinase inhibitor 1A)
- Cdkn2c (cyclin dependent kinase inhibitor 2C)
- Cop1 (COP1, E3 ubiquitin ligase)
- Dkc1 (dyskeratosis congenita 1, dyskerin)
- Eaf2 (ELL associated factor 2)
- Fen1 (flap structure specific endonuclease 1)
- Fhit (fragile histidine triad gene)
- Flt3 (FMS-like tyrosine kinase 3)
- Hmga1 (high mobility group AT-hook 1)
- Igha (immunoglobulin heavy constant alpha)
- Ighm (immunoglobulin heavy constant mu)
- Ikzf3 (IKAROS family zinc finger 3)
- Ing1 (inhibitor of growth family, member 1)
- Inpp5d (inositol polyphosphate-5-phosphatase D)
- Kmt2a (lysine (K)-specific methyltransferase 2A)
- Mdm2 (MDM2 proto-oncogene)
- Mir146 (microRNA 146)
- Mlh1 (mutL homolog 1)
- Mtss1 (MTSS I-BAR domain containing 1)
- Mtus1 (mitochondrial tumor suppressor 1)
- Nbn (nibrin)
- Ncoa3 (nuclear receptor coactivator 3)
- Myc (Myc proto-oncogene, bHLH transcription factor)
- Pdcd4 (programmed cell death 4)
- Pms2 (PMS1 homolog2, mismatch repair system component)
- Polg (polymerase (DNA directed), gamma)
- Prdm2 (PR domain containing 2, with ZNF domain)
- Prdx1 (peroxiredoxin 1)
- Rassf1 (Ras association (RalGDS/AF-6) domain family member 1)
- Rassf5 (Ras association (RalGDS/AF-6) domain family member 5)
- S1pr2 (sphingosine-1-phosphate receptor 2)
- Sirt2 (sirtuin 2)
- Skil (SKI-like proto-oncogene)
- Smurf2 (SMAD specific E3 ubiquitin protein ligase 2)
- Ssbp2 (single-stranded DNA binding protein 2)
- Suv39h1 (suppressor of variegation 3-9 1)
- Suv39h2 (suppressor of variegation 3-9 2)
- Tbrg1 (transforming growth factor beta regulated gene 1)
- Tnk1 (tyrosine kinase, non-receptor, 1)
- Trp53 (transformation related protein 53)
- Ung (uracil DNA glycosylase)
- Wwox (WW domain-containing oxidoreductase)
